Regulator: mmu-let-7a-5p
Species: Mus musculus
Database: RegNetwork

Targets (952):
Slc10a7, 5031439G07Rik, Hspb2, Rgs16, Arhgap17, Btbd3, Zfp516, Nr6a1, Inhbc, Usp38, Plxnc1, Adipor2, Klc4, Fam135a, Ccnd1, Tecpr2, Col24a1, B3galt1, Slc6a1, Klhdc8b, App, Hnrnpdl, Kctd21, Wnt1, Usp32,
Sec31a, Farp1, Tspan5, Ammecr1l, Trappc1, Gpcpd1, Igf2bp3, Galnt2, Pth, Kctd17, Hook1, Trim33, Gipc1, Nat8l, Sptbn4, Pitpnm3, Nid2, Slc2a12, Frmd4b, Fras1, Dcaf15, Mmp11, Tcta, Eogt, Tmem167,
Rp1, Nars2, Rab15, Zfp248, Abcc5, Lbr, Map4k4, Vash2, Gpr45, Nell2, Ppt2, Epha4, Skil, Vamp1, Epha7, Mob4, Ezh2, Zfp512b, Medag, Xirp1, Sbno1, Cdc25a, Prlr, Hsd3b2, Prss22,
Tmem65, Pom121, Xkr8, Spata2, Alox12, Fndc3a, Zc3hav1l, Vcf1, Myo1f, Celf2, Ap1s1, Apbb3, Rgs8, Nsmce2, Fas, Sub1, Lmbr1l, Rnf207, Nxt2, Esyt1, Crk, Igf2bp2, 4930480E11Rik, Lmx1a, Col4a2,
Itgb3, Ahctf1, Hmga1b, Vstm5, Thoc2, Ltn1, Atrnl1, Sowaha, Son, Prr14l, Fbxo32, Armc8, Dusp16, Stat3, Slc5a6, Prps1, Hoxd1, Hmga1, Wnt9a, Fam184b, Mtpn, Smyd4, Frmd5, Penk, Arl5a,
Calm1, Gabpa, Cldn12, Syt7, Atosb, Hic2, Ro60, Agap1, Spag16, Slc35c1, Utrn, Greb1l, Nsd1, Amelx, Ikzf2, Mllt10, Nek3, Gpat4, Dlst, Prkab2, Vav3, Timm17b, Abcc10, Plekhh1, Sdk1,
Tor1aip2, Atp2a2, Rnf128, Egln2, Tob2, Mindy2, Tsc1, Loxl3, Smim3, Zbtb16, Fabp3, Ralb, Grpel2, Nras, Hand1, Dgka, Hdlbp, Igf1, Mamstr, B3gat3, Syncrip, Tspan2, Ankrd49, Capn6, Numbl,
Liph, Zbtb5, Btbd9, Dmrtc2, Rorc, Ugcg, Adh4, Nfxl1, Mnt, Lbh, Yod1, Ppargc1a, Slc4a4, Sf3a3, Odz2, Prdm2, Matcap1, Surf4, Atg16l1, AU019823, Slc38a6, Lsm11, Kremen1, Ino80d, Cd276,
Ntn1, Gpr157, Bptf, Plpp6, Trpm6, Zzz3, Swt1, Lrig2, Araf, Elovl4, Zfp354a, Hectd2, Greb1, Tmed5, Wdr37, F13a1, Sfmbt1, Slc20a1, Nap1l1, Igf1r, Nkap, Slamf6, D16Ertd472e, Gpatch3, Golt1b,
Syt11, Agbl5, Birc6, Mycbp, Frmpd4, Map3k3, Hmcn1, Setmar, Rictor, Poli, Slc33a1, Rragd, Ncoa3, Rtca, Crem, Tpp1, Dnajc1, Sema4f, Unc5a, Prrx1, Lonrf3, Soat2, Reep1, Calu, Atp2b3,
Lrrc20, Pxdn, Dkk3, Masp1, Ctdspl2, Cep120, Dennd6b, Znrf3, Rdh10, Tgfbr1, Bcl7c, Spred3, Pptc7, Grik2, Cbx2, Igdcc4, St6gal1, Neo1, 1600012H06Rik, Hlf, Fbxo30, Usp47, Pgrmc1, Rasl10b, Ubn2,
Gm773, Scn5a, Tnfaip8l3, Thoc1, Cpsf4, Ylpm1, Gale, Rbpj, Pbx2, Col27a1, Zfyve16, Taok1, Ca2, Nfia, Adamts12, Slf2, Skida1, Fasl, Stk40, Gm904, B3gnt1, Zfp553, Klhl13, Lrig3, Slc30a1,
Dpp3, Mapk9, Purg, Arrdc4, Htr4, Rnf20, Kcnc1, Dcun1d2, Eea1, Dcx, Iglon5, Mxd1, Ikbkg, Tmem121b, Gdf6, Clp1, Stox2, Ctns, Col1a2, Pbrm1, Rrm2, Crct1, Rcc2, Cpm, Plxnd1,
Gdpd1, Scd2, Nkd1, Mapkbp1, Marveld2, Arhgap20, Slc31a1, Mdfi, Mecp2, Senp2, Tmem41a, Psg17, Ago4, Cpeb3, Ccnd2, Cobll1, Tspan13, Trhde, Osmr, Trpc7, Impg2, Cpeb2, Bin3, Igsf1, Hoxa1,
Dlgap4, Cnot2, Lcor, Gas7, Speg, Atxn1, Srebf2, Fign, AI846148, Strada, Chp1, Arhgap12, Gng5, Rnf170, Tspan18, Cd164, Acvr2a, Slc25a24, Sigmar1, Slc30a4, Arid3a, Grid2ip, Tmem231, Ms4a13, Map3k9,
Hk2, Chd4, Rufy3, Hif3a, Kif21b, Pogz, Bcl2l1, Stimate, Mycn, Ppp1r16b, Lcorl, Syt1, Faxc, Lgr4, Gnptab, Strbp, Zbtb26, Cacfd1, Nrarp, Gcnt4, Trim67, Aak1, Efhd2, Cep164, Plagl2,
Lingo1, Uspl1, Rnf5, Arpp21, Plekhg6, Arpp19, Fgf4, Col5a2, Cdv3, Lin28a, Klhl24, Crtac1, Eml6, Dnaja2, Nceh1, Ccnyl1, Nova1, Hoxa9, Slco5a1, Socs1, Pygo2, Aen, Dapk1, Prdm1, Ulk2,
Ccdc30, Tnfrsf4, Tmem198b, Ddx19a, Slitrk5, Klf14, Lrfn4, Diaph2, Olr1, Srgap3, Pcbp4, Ints2, Ccny, Zfp275, Ppm1f, Sec61g, Panx2, Bzw2, Acvr1b, Clasp2, Prpf8, Letmd1, Scn11a, Chrd, Khsrp,
AI464131, Pax3, P4ha2, Prodh, Cask, Igsf9, Nrtn, Bahd1, Dusp4, Zfp354b, Sema4g, Hdgfl3, Pde1c, Acer2, Adrb3, Tbx5, Cep135, Slc6a15, Dyrk1a, Hmga2, Slc12a9, Mid1, Acot11, Uggt1, Gtf2i,
Fbxl14, Trim41, Stx3, Usp21, Ccr7, Nme4, E2f5, Tnfrsf1b, Mycl, Fbxl12, Pcdh20, Npepl1, Dusp1, Habp4, Rasgrp1, Fate1, Lgals1, Zfp280b, Best2, Klhl23, Ergic1, Thbs1, Pard6b, Slc16a9, Ypel2,
Zmat4, Ercc6, Tead4, Nrk, Gk, Cbx5, Kcnc2, Rbm38, Adamts15, Slc16a14, Crtam, Erich3, Klk10, Mll2, Caskin1, Stxbp5, Bsn, Asic1, Gga3, Ero1a, Sbk1, Pald1, Prrg3, Zfp473, Banf2,
Xpot, Ankrd52, Klkb1, Uhrf2, Ythdf3, D630008O14Rik, Aqp4, Spryd4, Katnbl1, Slc4a7, Abcg1, Nemp1, Cyp46a1, Espl1, Papolg, Usp5, Il12a, Esr2, Mapk6, Col15a1, Il36rn, Dmd, Polr3d, Cgnl1, Rbfox2,
Slc12a6, Vldlr, Atxn1l, Luc7l3, Ddn, Sec14l1, Fndc3b, Etnk2, Bach1, Hif1an, Acvr1c, Atg4b, Ppargc1b, Tmem107, Coil, Ccnj, Ar, Wnt9b, Tsc22d2, Arhgap28, Arid1b, Pgm2l1, Pcdh19, Slc7a14, Atxn7l3b,
Dnajb9, Gdap2, Gatm, Urm1, Zcchc3, Tet3, Dlgap1, Slc22a23, Crb3, Golph3, Zc3h3, Grxcr2, Klhl9, Fnip2, Prpf38b, Lpgat1, Cemip2, Qars1, Angptl2, Inpp5a, Pbx1, Adrb2, Crb2, Ppme1, Lratd2,
Tlnrd1, Phf8, Ints6l, Eif4g2, Sall4, Onecut2, Esrrb, Zdhhc24, Ndst3, Nlk, Epb41l1, Adamts5, Casp3, Clpb, Plxna4, Zfp282, Dagla, Loricrin, Naa30, Tmprss2, Insr, Slc5a9, Csrnp2, Galnt1, Oprm1,
Kif2a, Txlng, Rnf7, Otof, Nefm, Tmprss11f, Dusp7, Il10, Stab2, Sema6a, Gbx2, Hoxd13, Tnrc6a, Piga, Rcn1, Dnase1l2, Cald1, Runx1t1, Ndst2, Hoxc9, Rpusd3, Sack1g, Apba1, Ghr, Zfp322a,
Dusp22, Slc14a2, Cacna1d, Robo2, BC024659, Dpf2, Trim71, Lipt2, Cadm2, Frs2, Dtx4, Trip13, Ikbke, Foxp2, Slc8b1, AW549877, Grin2b, Zdhhc23, Pik3ip1, Abi3, Nrp2, Csnk2a1, Xpo7, Tmod2, Arhgap26,
Cyb561d1, Gpr137, Zfp644, Bckdk, Rgs9bp, Pla2g15, Zbtb39, Taf9b, Rdx, Slc35d2, Bzw1, Pld3, Actr2, Vsnl1, Tet2, Psd3, Eif6, Elp1, Brd3, Edn1, Trabd, B3gnt7, Nrg1, Acta1, Gxylt1,
Sort1, Tbkbp1, Xk, Styk1, Btg2, Slc4a8, Nme6, Fcsk, Myrip, Rbfox1, Pak1, Tusc2, Arid3c, Rfx6, Dmp1, Stx17, Pdpk1, Arhgef15, Dock3, Col4a5, Rab11fip4, Sec16b, Brwd1, Lyzl4, Zfp185,
Gpx7, Med8, Kcnk18, Cacnb4, Tnik, Klf8, Prtg, Eif5b, Rab40c, Cap1, Dst, Cpd, Gpr156, Pld5, Tnfaip3, Nod2, Cacna1e, Sema4c, Tgfbr3, Ptpru, Bloc1s6, Asap1, Braf, Srek1, Aldh6a1,
Txlna, Sema3f, Map3k1, Entrep2, Golga7, Iars1, Sp8, Slc26a3, Rnf44, Mex3a, Scn8a, Gprc5c, Siral2, Dtx2, Il6, Pnkd, Crtap, AI597468, Fam43a, Kank4, Scyl3, Pdgfb, Ccdc25, Cdc34, Plekho1,
Lhx9, Adrb1, Ankfy1, Hic1, Rpsa, Ddx19b, Rb1, Ddi2, Zfyve26, Napepld, Stk36, Usp24, Tead3, Stk39, Rtl3, Fhip2b, Col4a1, St8sia1, Igf2bp1, Zfp710, Mief1, Taf5, Bcap29, Entpd7, Pappa,
E2f6, 9930012K11Rik, Snx30, Zfp740, E2f2, Usp12, Rab6b, Trmt11, Nkiras2, Cnnm4, Frem2, Kcnc3, Nrbp1, Lin28b, Rnf38, Atp2b4, Sox13, Ptprd, Tut4, Il13, Zfp341, Nol4l, Riok3, Snap23, Smarcc1,
Kmt2e, Meis3, Dab1, Dusp6, Mga, Nedd4l, Otud7a, Sh2b3, Rspo2, Pbx3, Mgll, Amer3, Iqcb1, Ttc14, Usp49, Begain, Tab2, Cldn8, Zfp697, Klhl31, Sall3, Ppp2r2a, Txn2, Wasl, Slc10a6,
Fgd6, Prmt2ip, Pcyt1b, Hap1, Smarcad1, Cpa4, Trib1, Cry2, Rps6ka4, Kcnc4, Josd2, Cecr2, Tmpo, Retreg3, Gns, Map4k3, Samtor, Cep152, 5430421N21Rik, Limd1, Kdm3a, Etnk1, Rab11fip1, Dcun1d3, Leprotl1,
Rab8b, Lalba, Chd9, Slc25a18, Adamts8, Nipal4, Zfp362, Arl4d, Has2, Dot1l, Zfp689, Snx16, Edem3, Igdcc3, Abl2, Kif1b, Arid3b, Mgat4a, Limd2, Mia2, Zbtb10, Abcb9, Klhl6, Zfp462, Ttll4,
Thrsp, Iqgap2, Slc6a5, Dusp9, Slc25a27, Zscan12, Nphp3, Dzip1, Bcl7a, Lrrc58, Col14a1, Dlc1, Ngf, Limk2, Zfp583, Trib2, Onecut3, Gpatch2, Fnip1, Mbtd1, Eda, Mbtps2, Slc8a2, Tarbp2, Tia1,
Zswim5, Dhx57, Ap2s1, Stard3nl, Slc38a9, Palm3, Akap6, Poglut1, Msr1, Cntrl, Cox7b, Msi2, Il1a, Lrig1, Efna1, Ring1, Sec24c, Cercam, Amot, Slc60a1, Slc31a2, Tgds, Cd200r1, Rrp12, Psors1c2,
Gnal, Ttr
